Organism: Homo sapiens
Source: miEAA, GO Annotations indirect mature

microRNAs (378):
hsa-miR-6779-5p, hsa-miR-4252, hsa-miR-8485, hsa-miR-17-5p, hsa-miR-30c-1-3p, hsa-miR-7977, hsa-miR-190b-5p, hsa-miR-483-3p, hsa-miR-5196-3p, hsa-miR-543, hsa-miR-6849-3p, hsa-miR-216a-3p, hsa-miR-6720-5p, hsa-miR-424-5p, hsa-miR-450a-1-3p, hsa-miR-411-3p, hsa-miR-558, hsa-miR-3664-3p, hsa-miR-1185-1-3p, hsa-miR-515-5p, hsa-miR-520e-3p, hsa-miR-369-3p, hsa-miR-191-5p, hsa-miR-4639-3p, hsa-miR-3124-3p,
hsa-miR-103a-3p, hsa-miR-519a-3p, hsa-miR-381-3p, hsa-miR-4801, hsa-miR-520d-3p, hsa-miR-7160-5p, hsa-miR-30c-5p, hsa-miR-5588-3p, hsa-miR-516a-3p, hsa-miR-548aq-3p, hsa-miR-3120-3p, hsa-miR-190a-5p, hsa-miR-6134, hsa-miR-429, hsa-let-7i-5p, hsa-miR-4652-3p, hsa-miR-508-5p, hsa-miR-30a-3p, hsa-miR-211-3p, hsa-miR-3689d, hsa-miR-494-3p, hsa-miR-7106-5p, hsa-miR-3942-5p, hsa-miR-520b-3p, hsa-miR-548e-5p,
hsa-miR-10b-5p, hsa-miR-1825, hsa-miR-511-5p, hsa-miR-1228-3p, hsa-miR-23b-3p, hsa-miR-130b-3p, hsa-miR-374b-5p, hsa-miR-1283, hsa-miR-296-5p, hsa-miR-6794-3p, hsa-miR-766-3p, hsa-miR-4649-3p, hsa-miR-34c-5p, hsa-miR-6513-5p, hsa-miR-1-3p, hsa-let-7f-1-3p, hsa-miR-379-3p, hsa-miR-520a-5p, hsa-miR-342-3p, hsa-miR-4722-5p, hsa-miR-519d-3p, hsa-miR-6868-3p, hsa-miR-96-5p, hsa-miR-16-5p, hsa-miR-3160-3p,
hsa-miR-5692b, hsa-miR-1245a, hsa-miR-5586-5p, hsa-miR-5699-3p, hsa-miR-4755-5p, hsa-miR-4274, hsa-miR-106a-5p, hsa-miR-4768-3p, hsa-miR-4668-5p, hsa-miR-4421, hsa-miR-6808-5p, hsa-miR-7159-5p, hsa-miR-3151-5p, hsa-miR-137-3p, hsa-miR-302c-3p, hsa-miR-377-5p, hsa-miR-3122, hsa-miR-505-3p, hsa-miR-516b-3p, hsa-miR-5699-5p, hsa-miR-2110, hsa-miR-10b-3p, hsa-miR-6796-5p, hsa-miR-4676-5p, hsa-miR-3671,
hsa-miR-211-5p, hsa-miR-4728-5p, hsa-miR-512-5p, hsa-miR-525-5p, hsa-miR-607, hsa-miR-1262, hsa-miR-519c-3p, hsa-miR-9-3p, hsa-miR-9-5p, hsa-miR-6124, hsa-miR-3127-3p, hsa-miR-449a, hsa-miR-30c-2-3p, hsa-miR-300, hsa-miR-4803, hsa-miR-6742-3p, hsa-miR-4478, hsa-miR-223-5p, hsa-miR-6512-3p, hsa-miR-6811-3p, hsa-miR-6771-3p, hsa-miR-636, hsa-miR-6765-5p, hsa-miR-623, hsa-miR-214-5p,
hsa-miR-599, hsa-miR-199a-3p, hsa-miR-1271-5p, hsa-miR-302a-5p, hsa-miR-520a-3p, hsa-miR-373-3p, hsa-miR-155-5p, hsa-miR-567, hsa-miR-200b-3p, hsa-miR-5011-5p, hsa-miR-28-5p, hsa-let-7c-5p, hsa-miR-1915-5p, hsa-miR-519d-5p, hsa-miR-383-3p, hsa-miR-4539, hsa-miR-219a-2-3p, hsa-miR-526b-3p, hsa-miR-944, hsa-miR-455-3p, hsa-miR-519b-3p, hsa-miR-576-5p, hsa-miR-7152-5p, hsa-miR-6841-3p, hsa-miR-542-3p,
hsa-miR-449b-5p, hsa-miR-106b-5p, hsa-miR-15a-5p, hsa-miR-302d-3p, hsa-miR-4433a-3p, hsa-miR-548x-3p, hsa-miR-4271, hsa-miR-98-5p, hsa-miR-922, hsa-miR-6867-5p, hsa-miR-491-5p, hsa-miR-3942-3p, hsa-miR-4522, hsa-miR-183-5p, hsa-miR-6851-5p, hsa-miR-4762-5p, hsa-miR-1248, hsa-miR-5692c, hsa-let-7a-3p, hsa-miR-182-5p, hsa-miR-128-3p, hsa-miR-205-5p, hsa-miR-1245b-3p, hsa-miR-125b-5p, hsa-miR-935,
hsa-miR-214-3p, hsa-miR-24-3p, hsa-miR-2114-5p, hsa-miR-4680-3p, hsa-let-7e-5p, hsa-miR-6736-5p, hsa-miR-5582-3p, hsa-miR-30d-5p, hsa-miR-5583-3p, hsa-miR-4758-3p, hsa-miR-6838-5p, hsa-miR-4662a-3p, hsa-miR-302e, hsa-miR-1277-3p, hsa-miR-6776-5p, hsa-miR-34b-3p, hsa-miR-29a-3p, hsa-miR-548j-3p, hsa-miR-4645-3p, hsa-miR-200c-3p, hsa-miR-548az-5p, hsa-miR-4753-3p, hsa-miR-4786-3p, hsa-miR-30a-5p, hsa-miR-144-3p,
hsa-miR-26b-5p, hsa-miR-6880-5p, hsa-miR-181d-5p, hsa-miR-297, hsa-miR-203b-3p, hsa-miR-29c-3p, hsa-miR-4749-3p, hsa-miR-5088-3p, hsa-miR-25-3p, hsa-miR-372-3p, hsa-miR-218-5p, hsa-miR-4705, hsa-miR-6780b-5p, hsa-miR-6830-3p, hsa-miR-6826-5p, hsa-miR-4524b-3p, hsa-miR-34a-5p, hsa-miR-6847-3p, hsa-miR-4679, hsa-miR-3619-5p, hsa-miR-3197, hsa-miR-3913-5p, hsa-miR-335-3p, hsa-miR-3689b-3p, hsa-miR-92a-3p,
hsa-miR-30e-5p, hsa-miR-548am-3p, hsa-miR-3681-3p, hsa-miR-1305, hsa-miR-21-5p, hsa-miR-4701-3p, hsa-miR-6739-3p, hsa-miR-27b-3p, hsa-miR-371b-3p, hsa-miR-6516-5p, hsa-miR-548t-5p, hsa-miR-4703-5p, hsa-miR-210-5p, hsa-miR-4666a-3p, hsa-miR-410-3p, hsa-miR-6499-3p, hsa-miR-4699-5p, hsa-miR-3180-5p, hsa-miR-8079, hsa-miR-127-5p, hsa-miR-374a-5p, hsa-miR-6756-3p, hsa-miR-5197-5p, hsa-miR-6893-5p, hsa-miR-1273h-5p,
hsa-miR-8062, hsa-miR-421, hsa-miR-302b-3p, hsa-miR-139-5p, hsa-miR-744-5p, hsa-miR-30b-3p, hsa-miR-15b-5p, hsa-let-7b-3p, hsa-miR-6840-3p, hsa-miR-510-5p, hsa-miR-299-3p, hsa-miR-7847-3p, hsa-miR-574-5p, hsa-miR-7705, hsa-miR-4257, hsa-miR-6788-5p, hsa-miR-6799-5p, hsa-miR-20b-5p, hsa-miR-661, hsa-miR-633, hsa-miR-4725-3p, hsa-let-7f-2-3p, hsa-miR-4731-3p, hsa-miR-4695-5p, hsa-miR-940,
hsa-miR-4519, hsa-miR-887-5p, hsa-miR-5695, hsa-miR-3611, hsa-miR-130b-5p, hsa-miR-1827, hsa-miR-7843-3p, hsa-miR-6761-3p, hsa-miR-4291, hsa-miR-1264, hsa-miR-4447, hsa-miR-326, hsa-miR-219b-3p, hsa-miR-181a-5p, hsa-miR-4743-3p, hsa-miR-6514-3p, hsa-miR-3929, hsa-miR-335-5p, hsa-miR-18b-5p, hsa-miR-181b-5p, hsa-miR-2115-5p, hsa-miR-3664-5p, hsa-miR-302a-3p, hsa-miR-519e-5p, hsa-miR-4793-3p,
hsa-miR-1277-5p, hsa-miR-146a-5p, hsa-miR-4495, hsa-miR-216b-5p, hsa-miR-4302, hsa-miR-196a-5p, hsa-miR-3189-5p, hsa-miR-4284, hsa-miR-186-3p, hsa-miR-29b-1-5p, hsa-miR-20a-5p, hsa-miR-548ah-3p, hsa-miR-497-5p, hsa-miR-138-2-3p, hsa-miR-4711-3p, hsa-miR-181c-5p, hsa-miR-133a-3p, hsa-miR-6780a-5p, hsa-miR-3977, hsa-miR-6748-3p, hsa-miR-3065-5p, hsa-miR-7162-5p, hsa-miR-4677-3p, hsa-miR-29b-3p, hsa-miR-190a-3p,
hsa-miR-107, hsa-miR-4639-5p, hsa-miR-149-3p, hsa-miR-488-5p, hsa-miR-3161, hsa-miR-548au-3p, hsa-miR-26a-5p, hsa-miR-548aj-3p, hsa-miR-30b-5p, hsa-miR-575, hsa-miR-7703, hsa-miR-665, hsa-miR-195-5p, hsa-miR-5690, hsa-miR-6883-5p, hsa-miR-98-3p, hsa-miR-4517, hsa-miR-4657, hsa-miR-101-3p, hsa-miR-761, hsa-miR-204-5p, hsa-miR-6884-5p, hsa-miR-502-5p, hsa-miR-7156-5p, hsa-miR-539-5p,
hsa-miR-4789-5p, hsa-miR-5100, hsa-miR-129-5p, hsa-miR-4472, hsa-miR-548ae-3p, hsa-miR-4487, hsa-miR-520c-3p, hsa-miR-10a-3p, hsa-miR-380-3p, hsa-miR-5000-5p, hsa-miR-4491, hsa-miR-603, hsa-miR-627-3p, hsa-miR-1237-3p, hsa-miR-27a-3p, hsa-miR-4273, hsa-miR-3689c, hsa-miR-1185-2-3p, hsa-miR-93-5p, hsa-miR-6847-5p, hsa-miR-363-3p, hsa-miR-485-5p, hsa-miR-6785-5p, hsa-miR-3689a-3p, hsa-miR-4793-5p,
hsa-miR-6086, hsa-miR-5006-3p, hsa-miR-6742-5p

microRNA set: positive regulation of Ras protein signal transduction (GO:0046579)
